Organism: Mus musculus
Source: MSigDB 2026.2.Mm, Mammalian Phenotype Ontology

Members (7):
- 4933425B07Rik (RIKEN cDNA 4933425B07 gene)
- Agtr2 (angiotensin II receptor, type 2)
- Gen1 (GEN1, Holliday junction 5' flap endonuclease)
- Nmnat2 (nicotinamide nucleotide adenylyltransferase 2)
- Pax2 (paired box 2)
- Upk3a (uroplakin 3A)
- Zmym2 (zinc finger, MYM-type 2)

Gene set: MP_VESICOURETERAL_REFLUX
the retrograde flow of urine from the bladder into the ureters and kidneys
Exact source: MP:0001948
